# positive regulation of Rac protein signal transduction

Organism: Mus musculus
Source: Gene Ontology annotations
Aspect: biological process
Evidence codes: IBA biological aspect of ancestor; IC inferred by curator; IDA direct assay; IEA electronic annotation; IGI genetic interaction; IMP mutant phenotype; IPI physical interaction; ISO sequence orthology

Any process that activates or increases the frequency, rate or extent of Rac protein signal transduction.

Genes annotated directly (24):
- Agrn (agrin): involved in, IDA (part of enzyme-linked receptor protein signaling pathway) PMID:14622576; IGI with Musk (part of enzyme-linked receptor protein signaling pathway) PMID:8653787
- Auts2 (autism susceptibility candidate 2): involved in, IMP PMID:25533347
- Camk2d (calcium/calmodulin-dependent protein kinase II, delta): involved in, ISO
- Ccl19 (C-C motif chemokine ligand 19): involved in, IDA PMID:12609829
- Ccr7 (C-C motif chemokine receptor 7): involved in, IDA PMID:12609829
- Cdkl5 (cyclin dependent kinase like 5): involved in, ISO
- Crk (Crk proto-oncogene, adaptor protein): involved in, IMP PMID:21041412; IEA
- Crkl (Crk like proto-oncogene, adaptor protein): involved in, IMP PMID:21041412; IEA
- Dag1 (dystroglycan 1): involved in, IMP PMID:16475793; IEA
- Dock2 (dedicator of cyto-kinesis 2): acts upstream of or within, IC PMID:12871644
- Dok7 (docking protein 7): involved in, IDA PMID:16794080; IMP PMID:16794080; IDA PMID:21041412
- Dynlt1b (dynein light chain Tctex-type 1B): involved in, ISO
- Fnta (farnesyltransferase, CAAX box, alpha): involved in, IMP (part of enzyme-linked receptor protein signaling pathway) PMID:14622576
- Kras (Kras proto-oncogene, GTPase): acts upstream of or within, IGI with Nf1 (positively regulates Rac protein signal transduction) PMID:15665300
- Lama1 (laminin, alpha 1): involved in, IMP PMID:16475793
- Lrp4 (low density lipoprotein receptor-related protein 4): involved in, IDA (part of enzyme-linked receptor protein signaling pathway) PMID:18848351; IDA (part of enzyme-linked receptor protein signaling pathway) PMID:18957220
- Musk (muscle, skeletal, receptor tyrosine kinase): involved in, IGI with Agrn (part of enzyme-linked receptor protein signaling pathway) PMID:14622576; IDA PMID:16794080; IMP (part of enzyme-linked receptor protein signaling pathway) PMID:8653787
- Pik3cb (phosphatidylinositol-4,5-bisphosphate 3-kinase catalytic subunit beta): involved in, IGI with Pik3cd (part of sphingosine-1-phosphate receptor signaling pathway; has input Rac1; occurs in lung endothelial cell) PMID:18558630; IEA; ISO
- Pik3cg (phosphatidylinositol-4,5-bisphosphate 3-kinase catalytic subunit gamma): involved in, IMP (part of sphingosine-1-phosphate receptor signaling pathway; has input Rac1; occurs in lung endothelial cell) PMID:18558630; IEA; ISO
- Rasgrf1 (RAS protein-specific guanine nucleotide-releasing factor 1): involved in, IDA PMID:17135267
- Rtn4 (reticulon 4): involved in, IMP PMID:19805174
- Src (src proto-oncogene, non-receptor tyrosine kinase): involved in, IMP PMID:18044967
- Tns3 (tensin 3): acts upstream of or within, IPI with Dock5 PMID:27505886 | involved in, IBA
- Wnt5a (WNT family member 5A): involved in, IDA (has input Rac1; part of dopaminergic neuron differentiation; part of Wnt signaling pathway, planar cell polarity pathway) PMID:18953410

Identifier: GO:0035022
Synonyms: up regulation of Rac protein signal transduction; up-regulation of Rac protein signal transduction; upregulation of Rac protein signal transduction
Parent terms: is a regulation of Rac protein signal transduction; is a positive regulation of small GTPase mediated signal transduction
Regulates: positively regulates Rac protein signal transduction
